Organism: Mus musculus
Source: miEAA, NPInter precursor

microRNAs (2):
- mmu-mir-27b
- mmu-mir-27a

microRNA set: NONMMUG000840
